Organism: Gallus gallus
Source: Gene Ontology annotations
Aspect: biological process
Evidence codes: IEA electronic annotation

Genes annotated directly (1):
- QNG1 (Q-nucleotide N-glycosylase 1): involved in, IEA

Further genes annotated to more specific terms (4):
- ADK (adenosine kinase)
- PRTFDC1 (phosphoribosyl transferase domain containing 1)
- LOC769866 (hypoxanthine-guanine phosphoribosyltransferase-like)
- HPRT1 (hypoxanthine phosphoribosyltransferase 1)

GO term: nucleoside salvage
Any process which produces a nucleotide, a nucleobase linked to either beta-D-ribofuranose (ribonucleoside) or 2-deoxy-beta-D-ribofuranose (a deoxyribonucleotide), from derivatives of it without de novo synthesis.
Identifier: GO:0043174
Parent terms: is a nucleoside biosynthetic process; is a metabolic compound salvage
Child terms with annotated genes: purine ribonucleoside salvage (4)
